# viral release from host cell

Organism: Canis lupus familiaris
Source: Gene Ontology annotations
Aspect: biological process
Evidence codes: IEA electronic annotation

The dissemination of mature viral particles from a host cell, e.g. by cell lysis or the budding of virus particles from the cell membrane.

Genes annotated directly: involved in, IEA (8):
CHMP2A, CHMP2B, CHMP3, DDB1, PC, TSG101, VPS37B, VPS4A

Further genes annotated to more specific terms (5):
ARL8B, CHMP1A, CHMP4A, CHMP4C, CHMP7

Identifier: GO:0019076
Synonyms: release of virus from host; viral exit; viral release; viral shedding; virus exit from host cell
Parent terms: is a viral process; is a exit from host cell; part of viral life cycle
Child terms with annotated genes: non-lytic viral release (9)
